# melanosome transport

Organism: Danio rerio
Source: Gene Ontology annotations
Aspect: biological process
Evidence codes: IBA biological aspect of ancestor; IEA electronic annotation; IGI genetic interaction; IMP mutant phenotype; TAS traceable author statement

The directed movement of melanosomes into, out of or within a cell, or between cells, by means of some agent such as a transporter or pore.

Genes annotated directly (19):
- arl6 (ARF like GTPase 6): acts upstream of or within, IGI with ZFIN:ZDB-MRPHLNO-060209-3, ZFIN:ZDB-MRPHLNO-081027-3 PMID:18381349; IGI with ZFIN:ZDB-MRPHLNO-081027-1, ZFIN:ZDB-MRPHLNO-081027-3 PMID:18381349; IMP PMID:18381349; IMP PMID:20333246; 1 more | involved in, IMP PMID:18381349
- bbip1 (BBSome interacting protein 1): acts upstream of or within, IMP PMID:19081074
- bbs2 (Bardet-Biedl syndrome 2): acts upstream of or within, IMP PMID:16399798; IGI with ZFIN:ZDB-MRPHLNO-060209-3, ZFIN:ZDB-MRPHLNO-060209-5 PMID:18381349; IGI with ZFIN:ZDB-MRPHLNO-060209-3, ZFIN:ZDB-MRPHLNO-060519-1 PMID:18381349; IGI with ZFIN:ZDB-MRPHLNO-060209-3, ZFIN:ZDB-MRPHLNO-081027-1 PMID:18381349; 1 more | involved in, IMP PMID:16399798; TAS PMID:18381349
- bbs4 (Bardet-Biedl syndrome 4): acts upstream of or within, IMP PMID:16399798; IGI with ZFIN:ZDB-MRPHLNO-060209-3, ZFIN:ZDB-MRPHLNO-060519-1 PMID:18381349; IGI with ZFIN:ZDB-MRPHLNO-060519-1, ZFIN:ZDB-MRPHLNO-081027-1 PMID:18381349 | involved in, IMP PMID:16399798
- bbs5 (Bardet-Biedl syndrome 5): acts upstream of or within, IMP PMID:16399798 | involved in, IMP PMID:16399798; TAS PMID:18381349
- bloc1s6 (biogenesis of lysosomal organelles complex 1 subunit 6): involved in, IBA
- cep131 (centrosomal protein 131): involved in, IMP PMID:24550735
- cfap418 (cilia and flagella associated protein 418): acts upstream of or within, IMP PMID:27008867
- ift122 (intraflagellar transport 122 homolog (Chlamydomonas)): acts upstream of or within, IMP PMID:24938409
- inpp5b (inositol polyphosphate-5-phosphatase B): acts upstream of or within, IMP PMID:23805271
- inpp5e (inositol polyphosphate-5-phosphatase E): acts upstream of or within, IMP PMID:23022135
- ippk (inositol-pentakisphosphate 2-kinase): acts upstream of or within, IMP PMID:18056639
- mkks (MKKS centrosomal shuttling protein): acts upstream of or within, IMP PMID:16399798; IGI with ZFIN:ZDB-MRPHLNO-060209-3, ZFIN:ZDB-MRPHLNO-060209-5 PMID:18381349; IGI with ZFIN:ZDB-MRPHLNO-060209-5, ZFIN:ZDB-MRPHLNO-081027-1 PMID:18381349; IMP PMID:28753627
- ocrl (OCRL inositol polyphosphate-5-phosphatase): acts upstream of or within, IMP PMID:23805271
- prickle2b (prickle homolog 2b): acts upstream of or within, IGI with ZFIN:ZDB-MRPHLNO-060320-6, ZFIN:ZDB-MRPHLNO-180116-1 PMID:24938409
- rab11a (RAB11a, member RAS oncogene family): acts upstream of or within, IMP PMID:21273506 | involved in, IBA
- rab3ip (RAB3A interacting protein (rabin3)): acts upstream of or within, IMP PMID:21273506
- ttc8 (tetratricopeptide repeat domain 8): acts upstream of or within, IMP PMID:16399798
- zgc:91968 (zgc:91968): involved in, IEA

Identifier: GO:0032402
Parent terms: is a melanosome localization; is a establishment of melanosome localization; is a pigment granule transport
